# Lung Parenchyma Resident eosinophil - Respiratory System

Organism: Homo sapiens
Source: Enrichr library HuBMAP ASCTplusB augmented 2022
Set type: marker genes of a cell type
Resource: https://hubmapconsortium.github.io/ccf-asct-reporter/

Genes (102):
AC004985.12, AC007875.2, AC068279.3, AC093162.5, ACSBG2, ADAMTS13, AK8, ANKK1, ANKRD24, ANXA9, ARR3, ASLP1, AVIL, BSN, C16orf96, CARMIL3, CCDC183, CCDC188, CDC42BPG, CHAD, CRHR2, CRYGS, CTC-493P15.2, CTD-2010I16.1, CTD-2224J9.8,
CYP2D6, CYP2D7, CYP2D8P, DCST1, DCST2, DRC3, ELL3, EPX, ESRRAP2, FAM90A2P, GLS2, GOLGA2P5, GPR179, GRID2IP, GUCA1B, HESX1, HSFX1, IGLV5-52, IMPG1, KCNIP2, KCNQ4, LILRA1, LRRC39, MAGOH2P, MAPK15,
MASP2, MDH1B, MKRN2OS, MPO, MST1P2, NOXRED1, OR13E1P, PAIP2B, PCP2, PDCL3P4, PLIN4, PP2D1, RALGPS1, REPS2, RIBC1, RNASE2, RNASE3, RNF224, RP11-141C7.2, RP11-345P4.6, RP11-419C5.2, RP11-496H1.1, RP11-694I15.7, RP11-723O4.6, RP11-795F19.5,
RP11-797H7.1, RP11-927P21.5, RP13-104F24.1, RP13-104F24.3, RP13-726E6.2, RP4-669P10.19, RP4-816N1.8, RP5-966M1.6, RPL5P30, RPS9P1, S100A1, SCG3, SKOR1, SLC16A8, SLC25A27, SMIM17, SPATA25, SSPOP, STPG3, STRCP1, TAS2R5, TECTA, TEX21P, TP53TG5, TSSK3,
TTC23L, WFIKKN1
